Transcription factor: TCF24 (transcription factor 24)
Species: Homo sapiens
Database: ChEA3 tissue library, other lower GI
Content: genes co-expressed with the factor in samples of this tissue

Co-expressed genes (300):
RP3-339A18.3, XXBAC-B33L19.15, RPL31P63, BPIFB4, ARF4P1, TRAV26-1, NTF6A, RP3-450M14.1, RP11-642D6.1, PSMC1P8, RPL34P26, RHEBP2, RP1-49C23.1, AC012354.8, PROP1, EIF4A1P8, COX7A2P2, RP11-302F12.2, AC016717.1, KRT18P33, RP11-1217F2.9, AC019129.1, RPS20P35, KNCN, SAP18P1,
RBM43P1, SETP7, GLULP6, SNX19P1, RARRES2P10, AC104308.2, KRT32, LRRC53, YWHABP1, CGB1, LRRIQ3, RP3-355L5.3, RP11-205A8.3, RP11-359E7.3, RPSAP5, RP11-281J9.1, RPL21P2, DUTP6, RP1-159M24.1, CTD-2301A4.1, PRTN3, MAP2K1P1, RP11-15H7.2, AC006116.22, UBE2FP2,
AL021546.6, UBA52P5, HMGB1P4, KRT18P62, EEF1B2P1, RP11-115C21.4, RP11-275I14.2, TRHR, RP11-440D17.6, RP3-520B18.1, VN1R108P, NT5DC4, RP11-627K11.3, AC096649.1, RP11-170N16.1, DUXAP1, RPL7AP58, RP11-33I11.3, DBX2, ENPP5, KATNBL1P6, RP11-79C6.1, HNRNPA1P65, AC138517.6, CTD-2022H16.3,
RPS6P2, HNRNPA1P42, GRM3, RP11-718B12.5, ZNF728, SLC32A1, MTND4P9, RP11-109N23.5, ZNF840P, SLCO1B7, AC073415.2, HSPD1P7, RPL13P, ERBB4, LCN1, RP11-3B12.4, AKR7A2P1, RP1-308E4.1, AGGF1P2, OTUD7A, RP11-46I8.1, TRBV9, SRRM1P3, GPX1P2, ZNF726,
TMPRSS11CP, RPS23P5, RPL7L1P11, WNT16, TUBBP6, PIGFP1, RP11-478C6.6, RPL7L1P12, RP11-777B9.4, ASNSP3, RP11-4K3__A.3, SYCP2, CES5AP1, RP11-35D5.4, LIPI, PPAT, RP11-434C1.6, TMEM170B, ZNF8-ERVK3-1, ZNF204P, RP11-356M20.2, OOSP1P2, CYLC2, PPIL4, RP11-611L7.2,
VN1R12P, RP11-93M12.1, RP11-161H23.8, FGF8, AL138706.1, MS4A6E, HSPE1P27, SETP6, NUCKS1, RP11-268I9.1, RP11-420K14.3, ESRRB, PPP4R4, ANKRD26P4, NDUFAF4P2, MTCO3P17, LSM14A, AGGF1P1, VN1R93P, VN1R11P, ZNF181, CETN4P, SERTM1, FCRL6, SPTSSB,
RANP4, FXR1, RP11-724O16.1, RP11-475C16.1, RAD50, RUMY4, CTC-260E6.9, NAP1L2, ZNF729, AC005357.1, EIF3EP1, AK3P2, Z83313.1, SLC27A6, VN1R51P, MRPS18CP6, GTF2A1, SPMIP11, GMNC, MAP9, RP11-517P14.7, RP11-753C18.8, PPP1CB, ARL5AP3, SUB1P1,
RP11-454L9.2, ZNF849P, RP11-242D8.2, GAPDHP59, CHIC1, RP11-1109M24.7, ARL13A, NMD3P1, RFX3, CTD-3105H18.4, MT-ATP8, CYCSP34, SUV39H2, RPS26P56, EIF4A2P1, AC007204.3, RAB6C, CNTN3, TIMM9P2, ANP32E, RP4-733B9.1, RP11-678L1.1, RPL12P10, TRBV26, TAS2R14,
RSL24D1P8, VN1R107P, PCNP, FBXO45, LHX9, ZRSR2P1, ZNF680P1, SLC5A8, SFR1, SETP17, LIN9, MDH1B, TRIM60P18, DNAJB5P1, GRM5, DENR, RP4-682C21.2, RP11-652G5.2, SEPTIN14P4, ELOVL4, RP11-255H23.5, PFN4, RP11-210N13.1, ZNF209P, VN1R80P,
NXT2, PTGES3, RFTN2, MSANTD3-TMEFF1, EIF1AX, RP11-258C19.4, KLHL14, TRAM1L1, RPL10AP3, HESX1, ST8SIA6, MTX3, MTCO1P21, KRR1, ZNF732, MSTN, BX255923.2, SCML2P2, SLC25A36, RP11-359H3.1, ADAMTS20, KLRF1, AC004004.2, BNIP3P30, KARS1P3,
ECEL1P2, RP11-173M1.5, RP11-562I5.1, FBXL21P, SLC9C2, TRA2A, AC007000.10, PTGES3P2, CYYR1, ZNF92, GPR135, LLNLF-18A12.1, VN1R85P, PABPC4L, BNIP3P15, TEX30, LARP7P2, RP11-386M24.1, ASF1A, SUMO1, OSTCP1, CTD-2623N2.3, C4orf46, CTA-246H3.11, DCD,
DCAF17, ZCWPW2, GOLGA8CP, BCAS2, RP11-478C6.5, FOXD4L5, RP11-266L9.3, C18orf54, ZNF117, NAP1L1, AC026369.1, BNIP3P18, CD24, AC079753.5, ARHGAP42P1, MTPN, RP11-167N4.4, CNKSR2, MBLAC2, RPSAP72, MYEF2, INS-IGF2, CATSPERE, RDX, UBE2FP3
